# dengue disease

Organism: Xenopus tropicalis
Source: Alliance of Genome Resources disease annotations
Evidence codes: IEA electronic annotation

A viral infectious disease that results in infection, has material basis in Dengue virus (Orthoflavivirus denguei), which are transmitted by Aedes mosquito bite. The infection has symptom fever, has symptom severe headache, has symptom severe pain behind the eyes, has symptom joint pain, has symptom muscle and bone pain, has symptom rash, and has symptom mild bleeding.

Associated genes (16):
- clec4ml (C-type lectin domain family 4 member M like): implicated via orthology, IEA based on CD209 (Hsa)
- f2 (coagulation factor II, thrombin): implicated via orthology, IEA based on F2 (Hsa)
- fcgr1 (Fc receptor, IgG, high affinity I): implicated via orthology, IEA based on FCGR2A (Hsa)
- fcrla (high affinity immunoglobulin gamma Fc receptor I): implicated via orthology, IEA based on FCGR2A (Hsa)
- fcrlb (Fc receptor like B): implicated via orthology, IEA based on FCGR2A (Hsa)
- gc (group-specific component (vitamin D binding protein)): marker via orthology, IEA based on GC (Hsa)
- ifnl3 (interferon lambda 3 gene 1): marker via orthology, IEA based on IFNL1 (Hsa)
- ifnl3.4 (interferon lambda 3 gene 4): marker via orthology, IEA based on IFNL1 (Hsa)
- LOC100329164 (interferon lambda3): marker via orthology, IEA based on IFNL1 (Hsa)
- LOC100494132 (Fc receptor-like protein 6): implicated via orthology, IEA based on FCGR2A (Hsa)
- LOC100494460 (Fc receptor-like protein 2): implicated via orthology, IEA based on FCGR2A (Hsa)
- LOC101734074 (interferon lambda-3): marker via orthology, IEA based on IFNL1 (Hsa)
- LOC101734966 (interferon lambda-3): marker via orthology, IEA based on IFNL1 (Hsa)
- LOC116406858 (high affinity immunoglobulin gamma Fc receptor I-like): implicated via orthology, IEA based on FCGR2A (Hsa)
- LOC116406860 (Fc receptor-like protein 3): implicated via orthology, IEA based on FCGR2A (Hsa)
- XB5960289 (provisional ortholog of Fc receptor like 4): implicated via orthology, IEA based on FCGR2A (Hsa)

Further genes annotated to more specific terms (5):
- slc6a4 (solute carrier family 6 (neurotransmitter transporter), member 4)
- LOC116406716 (transporter 2, ATP binding cassette subfamily B member)
- xilr2 (Ig-like receptor 2)
- xilr1 (Ig-like receptor 1)
- tap2 (transporter 2, ATP-binding cassette, sub-family B (MDR/TAP))

Identifier: DOID:12205
Synonyms: Break Bone Fever; Breakbone Fever; Classical Dengue; Classical Dengue Fever; classic dengue; dengue
Parent terms: is a Flavivirus Infections; is a Viral Hemorrhagic Fevers; is a Arbovirus Infections
Child terms with annotated genes: dengue hemorrhagic fever (19)
